# HP_ECLAMPSIA

Organism: Homo sapiens
Source: MSigDB 2026.2.Hs, Human Phenotype Ontology

Eclampsia. An acute and life-threatening complication of pregnancy, which is characterized by the appearance of tonic-clonic seizures, usually in a patient who had developed pre-eclampsia. Eclampsia includes seizures and coma that happen during pregnancy but are not due to preexisting or organic brain disorders. [https://orcid.org/0009-0006-4530-3154]

Members (7):
CFI STOX1 LMNA PPARG HELLPAR CFH CD46

Exact source: HP:0100601
